Relations of Homo sapiens SSBP3 in MSigDB transcription factor motif sets, through Pathway Commons

SSBP3 has its expression controlled by CDX2; CEBPA; CREB1; E2F1; E4F1; ETV4; FOXF2; FOXL1; FOXO1; FOXO4; FOXQ1; GABPA; GABPB2; GATA4; HSF1; HSF2; JUN; LEF1; LHX3; MAZ; NKX2-1; NR1H4; PAX4; PCBP1; POU3F1.
SSBP3 has its expression controlled by RXRA; SMAD3; SMAD4; SOX9; STAT5A; TCF3; VDR; VSX1; ZEB1.